# Uterine Cervical Dysplasia

Organism: Homo sapiens
Source: Harmonizome dataset HuGE Navigator Gene-Phenotype Associations
Set type: phenotype
Association: gene-phenotype associations by automated GWAS curation
Measurement: genetic association by text-mining

Genes (8):
- TNF (tumor necrosis factor)
- TP53 (tumor protein p53)
- HLA-DQB1 (major histocompatibility complex, class II, DQ beta 1)
- XRCC1 (X-ray repair cross complementing 1)
- CYP1A1 (cytochrome P450 family 1 subfamily A member 1)
- ERCC2 (ERCC excision repair 2, TFIIH core complex helicase subunit)
- CYP2E1 (cytochrome P450 family 2 subfamily E member 1)
- MTHFR (methylenetetrahydrofolate reductase)
